NR1I3 (nuclear receptor subfamily 1 group I member 3)
Homo sapiens, DoRothEA, low-confidence levels D and E

Confidence scale: A (highest, curated) to E (lowest, predicted from motifs or co-expression)

Confidence E, positive mode of regulation (450):
LIMS2, CHD1L, DNAJC9, UFL1, NTMT1, UBA1, NOSTRIN, ASB4, SULF1, TOMM40L, FHL2, RASAL3, GTF3C1, PRCD, TBC1D3H, ALDH3B1, AEN, PEX11B, UPK2, ZNG1F, UBL3, SOCS2, RBM23, ACTR1A, TAGLN2,
ATRIP, LRRC4C, EVC2, H1-4, OR1D2, TMEM17, PNLIP, FAP, DEFB121, CYP11A1, TLE6, ZNF345, FPR2, SFXN3, APOO, SETSIP, PRKAR1A, CCR3, KDELR1, EXTL1, BTBD19, PROB1, ZNG1E, CNIH1, GRIP2,
TUBB, CNTN6, ISCA1, PQBP1, MYO15A, FBXO41, NCOA7, SLC25A35, SLC30A6, U2SURP, MATN2, ZMYM2, FGGY, TMCO6, LDLR, TMEM119, SMARCA5, EPS8L2, TMEM25, GOT2, SHPRH, KRT10, TFDP2, OR10A4, RTL9,
SIAH1, WDR38, PCYT1A, MTBP, YIF1B, ZNF174, MIF, PRDM15, MLXIPL, ZNF329, HMGCR, CYP3A4, ZNF713, AGPAT3, CFAP68, GGT1, RXYLT1, MAP3K11, CSMD2, ADGRB1, GPC2, ENAH, TTF2, SIRT5, DLGAP4,
CATSPERH, UPB1, DDX54, CARD6, SLC9C2, EPHB2, MMACHC, OR1E1, CYP2B6, CCDC183, ERGIC1, KLRD1, ZNF142, DNHD1, PMEPA1, LSP1, ABHD14B, ITM2B, ATP11B, ZFPL1, MAPK13, ACRV1, MAGED2, KIAA1755, NDRG1,
SPTB, ASAP1, CES5A, TIMM17B, SDC3, OR6C1, MDN1, OR7D4, MPPED2, NADK, BIRC7, VIPR1, SHMT1, NF2, DNAH9, TANC2, CORO2A, CES4A, NR2E1, MKS1, SESN2, BORCS7, GMEB2, NEUROD6, CYP2C19,
NINJ2, CCER1, DENND2B, COL4A3, PROSER1, IGF1R, ARFRP1, UVRAG, PEX11A, DPF3, TRIOBP, TMCO4, SH2D3C, ALAS1, MYH11, PCDHA4, TRIM51, FADS6, NNMT, MTA1, MNMIP1, GNG3, SFXN2, ZNF578, ABCC11,
JAKMIP3, CHCHD1, UQCC1, YY2, ARIH2, AKAP12, TM6SF1, CD27, OR1K1, KCNK18, BEAN1, CCDC88A, C1orf54, ECT2, TAMALIN, FAM204A, AFAP1L2, LIPE, FASTKD1, TMCC1, OR6T1, TIMM21, RPS9, SEPTIN3, SPSB4,
ANKRD9, FAM50B, KRT24, PDE4DIP, OR8U3, OR1D5, GTF2F1, ARSD, MYO5B, RPH3A, VSIG4, CALCA, PCDHGA8, KCNJ18, TMEM106A, TRMT112, APLF, MRPS18A, MAP1LC3B2, DYNLT4, HLA-DPB1, LRRC32, RIC8A, UBE2I, APOA4,
VCP, CCDC180, SLC41A1, PDCD5, FDXACB1, ITIH1, CEP164, HTATIP2, CECR2, FTCD, KLHL35, TRIM66, RIN3, KCNJ16, ZNF839, USP35, POLR2B, NDST2, PTK2, HOMER3, CTSZ, DYSF, ACTR2, SEC14L3, DIO1,
KCNG4, PRRG3, CHD5, ICAM2, OR10H5, LOXHD1, PLEC, DLD, RFC1, AGTPBP1, TNFAIP2, MEGF11, SULT2A1, NDUFA9, NAALAD2, CD274, OR2G6, AKAP19, ZNF788P, PNISR, RB1CC1, DHRS13, LRRC23, DEPDC5, ZNF831,
BCR, RAG2, APOBEC3H, CLPTM1L, CYP2C9, SLC4A5, TRIO, KDM6A, SPN, CYP4B1, DUS1L, TPRN, PFKFB2, SLC25A37, IGFN1, ADGRB2, ZNF790, COL21A1, TDRD3, RNF40, CCDC85C, NOP2, PDE8A, CS, ZNF787,
AGXT, AMPD2, GTSE1, ZNF771, AMHR2, POU5F2, MMD, OR1E2, SUFU, FKBP5, CDH6, OR8G1, TTLL7, SMAD6, CDCA5, WASHC5, FAM9B, SDHC, SS18, HPS4, MRGPRX2, SACK1E, OR4E2, BSCL2, KCNJ14,
CORO7, MT1HL1, CLTCL1, DRC9, FKBP2, ZNF320, NAXD, CCR5, CLSTN3, TUBGCP6, RIPK3, GPR27, DNAJC15, OR2B11, ANKHD1-EIF4EBP3, WDR90, EPX, NTF3, MTMR9, PRAMEF10, MRPL42, OTUB2, PLEKHM1, DOCK10, SAMD7,
PRR12, TEPSIN, LYLDT1, GPR52, BCS1L, OR7C2, AKT3, MOV10, ATP13A2, SLC22A6, THEM5, BDH1, TGFBRAP1, ASB3, KCNK7, SLC22A8, ODAD1, SARS2, TNFRSF8, KRT78, SLC22A23, ADAMTSL5, ZGPAT, NMNAT3, RITA1,
WNT2B, BST1, GPR75, HOMER2, ZNF584, TIMP2, OR4F15, GPR63, MAD2L2, TGM4, NDUFAF8, RIOK1, XPO7, SRCAP, KCNK17, PAX6, SNCB, SH2D4B, PCGF1, SLC43A3, CDK10, UGT1A1, CA14, DEFB118, FADS3,
SHROOM4, RNF31, WARS2, CPNE5, ELK4, CYP3A5, RBPMS2, PREX1, CASTOR1, WBP1L, SLC9A1, ALG9, SLC25A53, PNPLA6, ARNT2, CR1L, GALC, OR52B2, MTFR1L, MYLK4, PTPN3, PRSS16, GCN1, ARTN, PLEKHG5,
SPOCK2, KATNIP, CIB1, SCGB1A1, THBS3, SACS, COA6, DCUN1D4, TRIM41, NXF1, BBS9, SUCLA2, EDC4, MIB1, MED26, RBP1, SRPK1, CLCNKA, CYB561A3, TNS3, RSPH9, IMMT, ANKS6, TMEM204, PARVB
